# ABHD5

Organism: Homo sapiens
Source: Harmonizome dataset Pathway Commons Protein-Protein Interactions
Set type: interacting protein
Association: protein-protein associations from low-throughput or high-throughput protein-protein interaction data
Measurement: association by data aggregation

abhydrolase domain containing 5. The protein encoded by this gene belongs to a large family of proteins defined by an alpha/beta hydrolase fold, and contains three sequence motifs that correspond to a catalytic triad found in the esterase/lipase/thioesterase subfamily. It differs from other members of this subfamily in that its putative catalytic triad contains an asparagine instead of the serine residue. Mutations in this gene have been associated with Chanarin-Dorfman syndrome, a triglyceride storage disease with impaired long-chain fatty acid oxidation. [provided by RefSeq, Jul 2008] (NCBI Entrez Gene Database, 51099)

Genes (5):
- PLIN1 (perilipin 1)
- NRF1 (nuclear respiratory factor 1)
- PNPLA2 (patatin like domain 2, triacylglycerol lipase)
- PLIN2 (perilipin 2)
- UBC (ubiquitin C)

Link: http://www.ncbi.nlm.nih.gov/gene/51099
